Reduced visual acuity (part 2 of 2)
Homo sapiens, Human Phenotype Ontology gene annotations

Identifier: HP:0007663
Synonyms: Decreased central vision; Decreased clarity of vision; Decreased visual acuity; Poor visual acuity
Parent terms: is a Visual impairment
Child terms with annotated genes: Blindness (316); Amblyopia (126); Sudden loss of visual acuity (5); Severely reduced visual acuity (55); Moderately reduced visual acuity (15); Visual acuity test abnormality (22); Mildly reduced visual acuity (10); Very low visual acuity (6); Ultra-low vision (8)

Genes with this phenotype in their diseases, continued:
- NRL: Retinitis pigmentosa (ORPHA:791, occasional); enhanced S-cone syndrome 2 (OMIM:621371, 4/4); retinitis pigmentosa 27 (OMIM:613750, 2/5)
- OVOL2: Posterior polymorphous corneal dystrophy (ORPHA:98973, occasional)
- LCA5: Severe early-childhood-onset retinal dystrophy (ORPHA:364055, frequent)
- CACNA1F: Åland Islands eye disease (ORPHA:178333, very frequent); X-linked cone-rod dystrophy 3 (OMIM:300476); congenital stationary night blindness 2A (OMIM:300071, 7/7)
- CLCN7: hypopigmentation, organomegaly, and delayed myelination and development (OMIM:618541, 1/2)
- GRHL2: corneal dystrophy, posterior polymorphous, 4 (OMIM:618031); Posterior polymorphous corneal dystrophy (ORPHA:98973, occasional)
- PAX6 (paired box 6): Microphthalmia/Coloboma 12 (OMIM:120200); bilateral optic nerve hypoplasia (OMIM:165550, 8/8); Autosomal dominant keratitis (ORPHA:2334, frequent); 2 more
- PI4KA (phosphatidylinositol 4-kinase alpha): Gastrointestinal Defects and Immunodeficiency Syndrome 2 (OMIM:619708, 2/6)
- COQ8B: Retinitis pigmentosa (ORPHA:791, occasional)
- XYLT1: autosomal recessive inherited pseudoxanthoma elasticum (OMIM:264800, 50/195)
- VSX1: craniofacial anomalies and anterior segment dysgenesis syndrome (OMIM:614195, 2/3); Posterior polymorphous corneal dystrophy (ORPHA:98973, occasional)
- MERTK (MER proto-oncogene, tyrosine kinase): Retinitis pigmentosa (ORPHA:791, occasional)
- MC1R: Oculocutaneous albinism type 2 (ORPHA:79432, frequent); oculocutaneous albinism type 2 (OMIM:203200)
- MMACHC: methylmalonic aciduria and homocystinuria type cblC (OMIM:277400)
- ABCC6: autosomal recessive inherited pseudoxanthoma elasticum (OMIM:264800, 50/195); pseudoxanthoma elasticum (OMIM:177850)
- CHP1 (calcineurin like EF-hand protein 1): spastic ataxia 9, autosomal recessive (OMIM:618438, 1/2)
- RBP3: retinitis pigmentosa 66 (OMIM:615233, 2/2); Retinitis pigmentosa (ORPHA:791, occasional)
- MCAT: optic atrophy 15 (OMIM:620583, 1/1)
- CERKL: Retinitis pigmentosa (ORPHA:791, occasional)
- RNU6-9: Retinitis pigmentosa (ORPHA:791, occasional)
- KERA: cornea plana 2 (OMIM:217300, 4/4)
- OCA2: Oculocutaneous albinism type 2 (ORPHA:79432, frequent); oculocutaneous albinism type 2 (OMIM:203200)
- NEK2: Retinitis pigmentosa (ORPHA:791, occasional)
- GNAT2: Achromatopsia (ORPHA:49382, frequent)
- EFEMP1: Glaucoma 1, Open Angle, H (OMIM:611276)
- CLRN1: Retinitis pigmentosa (ORPHA:791, occasional); Usher syndrome type 3A (OMIM:276902, 2/2)
- PITPNM3: cone-rod dystrophy 5 (OMIM:600977)
- CNGA1: Retinitis pigmentosa (ORPHA:791, occasional); retinitis pigmentosa 49 (OMIM:613756, 7/7)
- ZFYVE26: hereditary spastic paraplegia 15 (OMIM:270700)
- LRPAP1: myopia 23, autosomal recessive (OMIM:615431)
- CYP4V2: Bietti crystalline corneoretinal dystrophy (OMIM:210370, 9/11)
- OPA3: optic atrophy 3 (OMIM:165300); 3-methylglutaconic aciduria type 3 (OMIM:258501); Autosomal dominant optic atrophy and cataract (ORPHA:67036, very frequent)
- TBC1D32: Alsahan-Harris syndrome (OMIM:621307, 1/1); retinitis pigmentosa 100 (OMIM:621280, 4/4)
- EBP: MEND syndrome (OMIM:300960, 1/1)
- GUCA1A: Central areolar choroidal dystrophy (ORPHA:75377, frequent); cone dystrophy 3 (OMIM:602093)
- HPS6: Hermansky-Pudlak syndrome 6 (OMIM:614075, 4/4)
- RNASEH1: progressive external ophthalmoplegia with mitochondrial DNA deletions, autosomal recessive 2 (OMIM:616479, 1/4)
- ELOVL4: Stargardt disease 3 (OMIM:600110); Stargardt disease (ORPHA:827, obligate)
- VCAN: Wagner disease (ORPHA:898, frequent)
- WDR19: Senior-Loken syndrome 8 (OMIM:616307)
- CTNNA1: patterned macular dystrophy 2 (OMIM:608970, 6/9)
- KCNV2: cone dystrophy with supernormal rod response (OMIM:610356)
- IDH3A: Retinitis pigmentosa (ORPHA:791, occasional); retinitis pigmentosa 90 (OMIM:619007)
- SCAPER (S-phase cyclin A associated protein in the ER): Bardet-Biedl syndrome (ORPHA:110, frequent); Retinitis pigmentosa (ORPHA:791, occasional); intellectual developmental disorder and retinitis pigmentosa; IDDRP (OMIM:618195, 4/4)
- RAB3A: Spinocerebellar ataxia 52 (OMIM:621535, 1/1)
- PCARE: Retinitis pigmentosa (ORPHA:791, occasional)
- WHRN: Usher syndrome type 2 (ORPHA:231178, frequent)
- AFG3L2: optic atrophy 12 (OMIM:618977, 18/22)
- VPS13B: Cohen syndrome (OMIM:216550)
- DRAM2: cone-rod dystrophy 21 (OMIM:616502)
- RHOA: ectodermal dysplasia with facial dysmorphism and acral, ocular, and brain anomalies (OMIM:618727)
- IDH3B: Retinitis pigmentosa (ORPHA:791, occasional)
- CNGB3: Stargardt disease (ORPHA:827, obligate); Achromatopsia (ORPHA:49382, frequent)
- RP2 (RP2 activator of ARL3 GTPase): Retinitis pigmentosa (ORPHA:791, occasional)
- OPA1: autosomal dominant optic atrophy, classic form (OMIM:165500); optic atrophy with or without deafness, ophthalmoplegia, myopathy, ataxia, and neuropathy (OMIM:125250)
- KIAA1549: Retinitis pigmentosa (ORPHA:791, occasional)
- RAB28 (RAB28, member RAS oncogene family): cone-rod dystrophy 18 (OMIM:615374, 4/4)
- IFT74: Bardet-Biedl syndrome (ORPHA:110, frequent)
- PCYT2: spastic paraplegia 82, autosomal recessive (OMIM:618770, 4/4)
- INPP5E: MORM syndrome (OMIM:610156)
- PDE6A: Retinitis pigmentosa (ORPHA:791, occasional)
- IFT172: Bardet-Biedl syndrome (ORPHA:110, frequent); Retinitis pigmentosa (ORPHA:791, occasional)
- TGFBI: Granular corneal dystrophy type I (ORPHA:98962, occasional); Granular corneal dystrophy type II (ORPHA:98963, frequent); Reis-Bucklers corneal dystrophy (OMIM:608470, 3/7); 3 more
- CDH23: Usher syndrome type 1 (ORPHA:231169, frequent)
- ZNF408: retinitis pigmentosa 72 (OMIM:616469, 3/3); exudative vitreoretinopathy 6 (OMIM:616468, 1/6); Retinitis pigmentosa (ORPHA:791, occasional); 1 more
- RHO: Retinitis pigmentosa (ORPHA:791, occasional); retinitis pigmentosa 4 (OMIM:613731, 2/2)
- CCDC28B: Bardet-Biedl syndrome 1 (OMIM:209900, 15/15)
- RNU6-1: Retinitis pigmentosa (ORPHA:791, occasional)
- CDH3: congenital hypotrichosis with juvenile macular dystrophy (OMIM:601553, 3/3)
- RPE65: Leber congenital amaurosis 2 (OMIM:204100, 14/14); Retinitis pigmentosa (ORPHA:791, occasional); Severe early-childhood-onset retinal dystrophy (ORPHA:364055, frequent)
- PRPF31 (pre-mRNA processing factor 31): retinitis pigmentosa 11 (OMIM:600138); Retinitis pigmentosa (ORPHA:791, occasional)
- DCT: oculocutaneous albinism type 8 (OMIM:619165, 2/2)
- BLOC1S3: Hermansky-Pudlak syndrome 8 (OMIM:614077, 6/6)
- PROM1: Stargardt disease 4 (OMIM:603786); Retinitis pigmentosa (ORPHA:791, occasional); retinal macular dystrophy type 2 (OMIM:608051); 2 more
- LZTFL1: Bardet-Biedl syndrome (ORPHA:110, frequent)
- FBN2: macular degeneration, early-onset (OMIM:616118)
- RBP4: progressive retinal dystrophy due to retinol transport defect (OMIM:615147, 2/2)
- POC1B: cone-rod dystrophy 20 (OMIM:615973, 4/4)
- PDE6C: cone dystrophy 4 (OMIM:613093, 7/7); Achromatopsia (ORPHA:49382, frequent)
- TENM3 (teneurin transmembrane protein 3): microphthalmia, isolated, with coloboma 9 (OMIM:615145, 2/2)
- PNPT1: Spinocerebellar ataxia type 25 (ORPHA:101111, frequent); spinocerebellar ataxia type 25 (OMIM:608703)
- CABP4: Severe early-childhood-onset retinal dystrophy (ORPHA:364055, frequent)
- IFT43: Retinitis pigmentosa (ORPHA:791, occasional); retinitis pigmentosa 81 (OMIM:617871)
- MYO7A: Usher syndrome type 2 (ORPHA:231178, frequent); Usher syndrome type 1 (ORPHA:231169, frequent)
- CDHR1 (cadherin related family member 1): Retinitis pigmentosa (ORPHA:791, occasional)
- RAX2: retinitis pigmentosa 95 (OMIM:620102, 6/6)
- TEK (TEK receptor tyrosine kinase): Congenital glaucoma (ORPHA:98976, occasional)
- DHDDS: Retinitis pigmentosa (ORPHA:791, occasional); retinitis pigmentosa 59 (OMIM:613861, 3/3)
- LIM2: cataract 19 multiple types (OMIM:615277, 13/13)
- UNC119 (unc-119 lipid binding chaperone): cone-rod dystrophy 24 (OMIM:620342, 1/2)
- MMP19: familial cavitary optic disk anomaly (OMIM:611543)
- MIR184: EDICT syndrome (OMIM:614303)
- BBS7: Bardet-Biedl syndrome (ORPHA:110, frequent)
- SEPSECS: Pontocerebellar hypoplasia type 2 (ORPHA:2524, frequent)
- ATF6: Achromatopsia (ORPHA:49382, frequent); achromatopsia 7 (OMIM:616517, 6/6)
- TOMM7 (translocase of outer mitochondrial membrane 7): Garg-Mishra progeroid syndrome (OMIM:620601, 1/1)
- TLCD3B: cone-rod dystrophy 22 (OMIM:619531, 4/4)
- TSPAN12: Familial exudative vitreoretinopathy (ORPHA:891, frequent); exudative vitreoretinopathy 5 (OMIM:613310, 3/6)
- RCBTB1: RCBTB1-related retinopathy (OMIM:617175)
- AIRE: autoimmune polyendocrine syndrome type 1 (OMIM:240300, 4/5); Autoimmune polyendocrinopathy type 1 (ORPHA:3453, occasional)
- USH1G: Usher syndrome type 1 (ORPHA:231169, frequent)
- ALDH3A2: Sjogren-Larsson syndrome (OMIM:270200, 19/19); Sjögren-Larsson syndrome (ORPHA:816, occasional)
- CTNS: nephropathic cystinosis (OMIM:219800)
- ABCD1: X-linked cerebral adrenoleukodystrophy (ORPHA:139396, occasional)
- BLOC1S5: Hermansky-Pudlak syndrome 11 (OMIM:619172, 2/2)
- HK1: retinitis pigmentosa 79 (OMIM:617460)
- MAG: hereditary spastic paraplegia 75 (OMIM:616680, 3/3)
- TUBGCP4: microcephaly and chorioretinopathy 3 (OMIM:616335)
- CRX: Retinitis pigmentosa (ORPHA:791, occasional); cone-rod dystrophy 2 (OMIM:120970, 7/7)
- IFT27: Bardet-Biedl syndrome (ORPHA:110, frequent)
- AP1S2: syndromic X-linked intellectual disability 5 (OMIM:304340, 1/5)
- KLC4: early-childhood-onset neurodegeneration with retinitis pigmentosa, sensorineural hearing loss, and demyelinating peripheral neuropathy (OMIM:621129, 2/2)
- MKKS: Bardet-Biedl syndrome (ORPHA:110, frequent)
- CACNA2D4: retinal cone dystrophy 4 (OMIM:610478)
- MED16: Guillouet-Gordon syndrome (OMIM:621220, 1/5)
- TRIM44: aniridia 3 (OMIM:617142, 8/8); Isolated aniridia (ORPHA:250923, very frequent)
- PRPF3: Retinitis pigmentosa (ORPHA:791, occasional)
- KCNJ13: Leber congenital amaurosis 16 (OMIM:614186, 3/3); Severe early-childhood-onset retinal dystrophy (ORPHA:364055, frequent)
- AIPL1: Leber congenital amaurosis 4 (OMIM:604393)
- ITM2B: retinal dystrophy with inner retinal dysfunction and ganglion cell anomalies (OMIM:616079, 9/9)
- USH1C: Usher syndrome type 1 (ORPHA:231169, frequent)
- RDH12: Retinitis pigmentosa (ORPHA:791, occasional); Leber congenital amaurosis 13 (OMIM:612712)
- PAX2: renal coloboma syndrome (OMIM:120330, 4/4)
- WASF1: neurodevelopmental disorder with absent language and variable seizures (OMIM:618707, 1/5)
- OFD1 (OFD1 centriole and centriolar satellite protein): Retinitis pigmentosa (ORPHA:791, occasional)
- CLCC1: retinitis pigmentosa 32 (OMIM:609913)
- POMK: muscular dystrophy-dystroglycanopathy (congenital with brain and eye anomalies), type a, 12 (OMIM:615249)
- ZNF513: Retinitis pigmentosa (ORPHA:791, occasional)
- ITPR1 (inositol 1,4,5-trisphosphate receptor type 1): aniridia-cerebellar ataxia-intellectual disability syndrome (OMIM:206700, 1/1)
- GUCA1B: Retinitis pigmentosa (ORPHA:791, occasional)
- PRPF4: Retinitis pigmentosa (ORPHA:791, occasional); retinitis pigmentosa 70 (OMIM:615922, 5/5)
- MFRP: nanophthalmos 2 (OMIM:609549, 5/5); isolated microphthalmia 5 (OMIM:611040, 8/8)
- AGBL5: Retinitis pigmentosa (ORPHA:791, occasional)
- AGBL1: Fuchs endothelial corneal dystrophy (ORPHA:98974, very frequent)
- AHR: Retinitis pigmentosa (ORPHA:791, occasional); retinitis pigmentosa 85 (OMIM:618345, 2/2)
- REEP6: retinitis pigmentosa 77 (OMIM:617304, 5/5); Retinitis pigmentosa (ORPHA:791, occasional)
- CRYBB1: cataract 17 multiple types (OMIM:611544)
- AP3B1 (adaptor related protein complex 3 subunit beta 1): Hermansky-Pudlak syndrome 2 (OMIM:608233, 2/2)
- SLC24A5: oculocutaneous albinism type 6 (OMIM:113750, 1/1); Oculocutaneous albinism type 6 (ORPHA:370097, very frequent)
- VPS11: leukodystrophy, hypomyelinating, 12 (OMIM:616683)
- BBS10: Bardet-Biedl syndrome (ORPHA:110, frequent)
- LTBP2: Congenital glaucoma (ORPHA:98976, occasional)
- MKS1: Bardet-Biedl syndrome (ORPHA:110, frequent)
- MARK3: visual impairment and progressive phthisis bulbi (OMIM:618283, 3/3)
- ARL6: Bardet-Biedl syndrome 1 (OMIM:209900, 15/15); Bardet-Biedl syndrome (ORPHA:110, frequent); Retinitis pigmentosa (ORPHA:791, occasional)
- IL2RA: Oligoarticular juvenile idiopathic arthritis (ORPHA:85410, occasional)
- IFT140: Retinitis pigmentosa (ORPHA:791, occasional)
- HKDC1: Retinitis pigmentosa (ORPHA:791, occasional)
- SLC4A11: Congenital hereditary endothelial dystrophy type II (ORPHA:293603, frequent); corneal dystrophy-perceptive deafness syndrome (OMIM:217400); Fuchs endothelial corneal dystrophy (ORPHA:98974, very frequent)
- CNGA3: Achromatopsia (ORPHA:49382, frequent); achromatopsia 2 (OMIM:216900, 17/17)
- TACSTD2: gelatinous drop-like corneal dystrophy (OMIM:204870); Gelatinous drop-like corneal dystrophy (ORPHA:98957, frequent)
- POU3F4: Xq21 microdeletion syndrome (ORPHA:1435, frequent)
- LYST: Chédiak-Higashi syndrome (ORPHA:167, frequent); Chediak-Higashi syndrome (OMIM:214500, 2/9)
- MIR204: familial progressive retinal dystrophy-iris coloboma-congenital cataract syndrome (OMIM:616722)
- CFAP20: Retinitis pigmentosa (ORPHA:791, occasional)
- GPR143: X-linked recessive ocular albinism (OMIM:300500, 29/29); nystagmus 6, congenital, X-linked (OMIM:300814, 6/6)
- PORCN: focal dermal hypoplasia (OMIM:305600)
- ATXN7: Spinocerebellar ataxia type 7 (ORPHA:94147, frequent)
- GUCY2D: Leber congenital amaurosis 1 (OMIM:204000, 6/6); cone-rod dystrophy 6 (OMIM:601777, 6/6); Central areolar choroidal dystrophy (ORPHA:75377, frequent)
- CC2D2A: retinitis pigmentosa 93 (OMIM:619845, 3/3); Retinitis pigmentosa (ORPHA:791, occasional)
- TCF4: Fuchs endothelial corneal dystrophy (ORPHA:98974, very frequent)
- TIMM8A: deafness dystonia syndrome (OMIM:304700)
- NR2F1 (nuclear receptor subfamily 2 group F member 1): Optic atrophy-intellectual disability syndrome (ORPHA:401777, frequent); Bosch-Boonstra-Schaaf optic atrophy syndrome (OMIM:615722, 6/6)
- GPR179: congenital stationary night blindness 1E (OMIM:614565, 2/7)
- SDHD: Isolated succinate-CoQ reductase deficiency (ORPHA:3208, frequent)
- IFT88: Retinitis pigmentosa (ORPHA:791, occasional)

Genes in whose patients this phenotype was looked for and not seen (8):
- AHR : foveal hypoplasia 3 (OMIM:620958, 0/1)
- CFAP20 : retinitis pigmentosa 107 (OMIM:621587, 0/1)
- EEFSEC (eukaryotic elongation factor, selenocysteine-tRNA specific): neurodevelopmental disorder with progressive spasticity and brain abnormalities (OMIM:621102, 0/7)
- FEM1B : neurodevelopmental disorder with behavioral, ear, and skeletal abnormalities (OMIM:621263, 0/4)
- GGCX (gamma-glutamyl carboxylase): body skin hyperlaxity due to vitamin K-dependent coagulation factor deficiency (OMIM:610842, 0/5)
- MIR140 (microRNA 140): spondyloepiphyseal dysplasia, nishimura type (OMIM:618618, 0/3)
- PDE6B : congenital stationary night blindness autosomal dominant 2 (OMIM:163500, 0/1)
- RNU12 (RNA, U12 small nuclear): autosomal recessive spinocerebellar ataxia 33 (OMIM:620208, 0/6)

Further genes annotated to more specific terms (272):
NDUFS8, ELP4, TNFSF11, MAFB, CRYAA, STX3, PIK3R2, ADAMTS10, P3H2, TM2D3, TUBB3, KAT6A, FGFR3, C4A, NDUFAF4, SCN8A, H4C3, MAP3K7, NDUFS3, PPIB, NDUFB10, FREM2, PTBP1, TCIRG1, ASNS,
RORA, ATP1A3, EIF4A2, DNM1L, TRIO, FOXRED1, TMEM231, TMEM126B, CEP164, XRCC4, KLRC4, ARNT2, IDH3G, NSMCE2, ELN, FKRP, NDUFS1, ACTB, NDUFAF5, NDUFA9, CHST6, DPP6, WDR26, PPT1, NDUFS4,
NDUFAF1, NHEJ1, SALL4, MICU1, BRAF, MTRR, ERAP1, ITGA2B, PIGA, CRYGC, TMEM67, CAPN5, NR6A1, AP1G1, ITGB3, ATP5F1A, MEN1, NDUFS6, H1-4, RRAS2, ATPAF2, HEXA, ASPA, AP4S1, ATP5F1E,
COL25A1, TASP1, PDHA1, C1QTNF5, SUFU, GMPPB, SMARCE1, HLA-B, NDC1, CBS, NDUFAF8, LMBRD2, NDUFS7, TMEM138, PIK3CA, MTR, NDUFA11, DYRK1A, RBMX, HMX1, TBC1D24, PIGN, GDF6, EIF2B1, UROD,
YME1L1, CDC42BPB, PQBP1, IFNGR1, PANK2, TERT, EPRS1, MT-ND3, GRIP1, RD3, TRAF7, ZNF423, AIP, SARDH, POMT2, PITX3, SMCHD1, NDUFV1, PHOX2A, AHDC1, BAP1, GM2A, NDUFB9, DEPDC5, CLCN6,
FRAS1, MT-ATP8, WARS2, TLR4, ALG3, CREBBP, UROS, NDUFS2, FOXL2, PDGFB, GP1BB, COX7B, BMP4, FAM177A1, GATA1, GNAS, FAS, PGK1, ESAM, GNAQ, RDH8, NDUFB11, ATXN7L3, RIC1, AP4M1,
PRSS56, CHST3, NDUFV2, IL23R, AP4B1, FKTN, ADAMTSL4, FEM1B, LAMA1, TBX1, SMARCB1, POLG, ATIC, POLR3GL, TIMMDC1, ERCC4, MT-ND1, GP1BA, UBAC2, TUBB2B, FGFR2, PRPS1, HLA-DRB1, COL11A1, NOG,
BTNL2, TWIST1, PLG, MTTP, NF1, UFM1, DHRS3, SF3B2, NDUFAF2, CCR1, NUBPL, HEXB, HPS1, PDZD8, FLVCR1, KCNN2, OGT, ATRX, SREBF1, CD109, ATP5F1D, UFC1, KIF14, GLB1, LONP1,
SOBP, NDUFAF3, HCCS, IL12A-AS1, NDE1, TIMP3, HIVEP2, GTPBP2, IL12A, POGZ, SMO, TFE3, ZFX, ZMIZ1, HSD17B10, OSTM1, USP45, DAGLA, B4GAT1, B3GALNT2, C1QBP, OAT, ARHGEF2, MLXIPL, ATP5MK,
GJB2, FASTKD5, NDUFA1, TUBA1A, PLA2G6, KIF21A, HDAC4, NAA10, ITGA2, MT-ATP6, IQCB1, FLNA, B3GAT3, PITX2, TANGO2, DHX37, NPHP4, NLRP3, LARGE1, PLOD1, CHN1, RAC1, ATP5PO, CRNKL1, COL2A1,
POMT1, NDUFA6, SCN1A, GALC, PRR12, KMT2D, IL10, WAC, AP4E1, NFIX, TMEM237, MT-ND2, NDUFB3, BCOR, PEX6, AFF4, MEFV, PROS1, MED25, ADNP, AKT1, CTC1
